smn-sm protein complex
Homo sapiens, Harmonizome dataset GO Cellular Component Annotations 2015

A protein complex formed by the association of several methylated Sm proteins with the SMN complex; the latter contains the survival motor neuron (SMN) protein and at least eight additional integral components, including the Gemin2-8 and unrip proteins; additional proteins, including galectin-1 and galectin-3, are also found in the SMN-SM complex. The SMN-Sm complex is involved in spliceosomal snRNP assembly in the cytoplasm. (Gene Ontology, GO_0034719)

Link: http://amigo.geneontology.org/amigo/term/GO:0034719
Set type: cellular component

Genes (15):
SNRPG, SNRPD2, GEMIN4, SNRPF, DDX20, GEMIN6, SNRPD1, SNRPD3, GEMIN2, SNRPB, GEMIN8, GEMIN7, SNRPE, GEMIN5, STRAP
